# cholesteatoma of middle ear

Organism: Homo sapiens
Source: Rat Genome Database disease ontology annotations
Evidence codes: IAGP association of genotype and phenotype; IDA direct assay; IEP expression pattern

A mass of KERATIN-producing squamous EPITHELIUM that resembles an inverted (suck-in) bag of skin in the MIDDLE EAR. It arises from the eardrum (TYMPANIC MEMBRANE) and grows into the MIDDLE EAR causing erosion of EAR OSSICLES and MASTOID that contains the INNER EAR.

Genes annotated directly (19):
- IL1R1 (interleukin 1 receptor type 1): IEP PMID:8737779
- IL6 (interleukin 6): IEP PMID:21311206; IEP PMID:8652157
- RELA (RELA proto-oncogene, NF-kB subunit): IEP PMID:24690988
- IL1A (interleukin 1 alpha): IEP PMID:12768791; IEP PMID:7503375
- IL2 (interleukin 2): IDA PMID:8737779
- ICAM1 (intercellular adhesion molecule 1): IEP PMID:8562031
- MMP2 (matrix metallopeptidase 2): severity, IEP PMID:15620146
- TLR4 (toll like receptor 4): IEP PMID:24690988
- TP53 (tumor protein p53): IEP PMID:9455944
- NOTCH1 (notch receptor 1): IAGP from ClinVar PMID:25741868; IAGP from ClinVar PMID:27993330
- CDKN1A (cyclin dependent kinase inhibitor 1A): IEP PMID:23324739
- MMP1 (matrix metallopeptidase 1): IEP PMID:12768791
- MMP9 (matrix metallopeptidase 9): severity, IEP PMID:15620146
- TNF (tumor necrosis factor): IEP PMID:21311206
- VEGFA (vascular endothelial growth factor A): IEP PMID:11078065
- TLR2 (toll like receptor 2): IEP PMID:24690988
- MYC (MYC proto-oncogene, bHLH transcription factor): IAGP from ClinVar PMID:27993330
- HIF1A (hypoxia inducible factor 1 subunit alpha): IEP PMID:12838021
- FGF2 (fibroblast growth factor 2): IEP PMID:11078065

Identifier: DOID:10964
Synonyms: aural cholesteatoma; aural cholesteatomas; cholesteatoma of middle ear and/or mastoid; cholesteatoma of middle ear and mastoid; cholesteatoma of the middle ear; epidermosis of ear
Parent terms: is a middle ear disease; is a cholesteatoma
